Organism: Mus musculus
Source: Enrichr library COVID-19 Related Gene Sets 2021
Set type: gene sets from coronavirus studies: infection signatures, host interactors and screen hits
Resource: https://maayanlab.cloud/covid19/

Genes (410):
Abat, Abca3, Abca6, Abcb4, Abcb6, Abcc6, Abcd3, Abcg5, Abcg8, Abhd14b, Acaa2, Acad11, Acad8, Acadl, Acadm, Acads, Acadvl, Acot12, Acot13, Acox1, Acsl1, Acsm3, Acy3, Adi1, Adtrp,
Afm, Afmid, Agmat, Agmo, Agxt, Ahcy, Ahsg, Aifm1, Ak2, Ak4, Alad, Alb, Aldh3a2, Aldh4a1, Aldh6a1, Aldh9a1, Aldob, Amdhd1, Aph1a, Apoa2, Apoa5, Apoc1, Apoc2, Apoc4, Aqp1,
Aqp9, Por, Arl5a, Aspdh, Baat, Bbox1, Bche, Bckdha, Bdh1, Bhlhe40, Bnip3, Bphl, C1rl, C8g, Ccdc107, Ccnd1, Ccni, Cfhr2, Chchd2, Chchd3, Chdh, Chp1, Cisd1, Cldn12, Clec4g,
Cmtm8, Col14a1, Coq9, Cox4i1, Cox6a1, Cox6c, Cox7a2l, Cox7b, Cox8a, Coxfa4, Cpt1a, Crot, Cryz, Ctdsp1, Cul4a, Cxcl12, Cyb5a, Cyc1, Cyp2e1, Dbp, Dctpp1, Ddah1, Ddrgk1, Ddt, Decr1,
Decr2, Deptor, Dhdh, Dhrs4, Dmgdh, Dnajc22, Dpm3, Dpyd, Dpys, Ebp, Ech1, Echdc2, Echs1, Eci1, Eci2, Ecm1, Eef2, Ehd3, Ehhadh, Eif4a2, Eif4b, Eif4ebp2, Elovl2, Elovl5, Emc6,
Enpep, Epas1, Ephx2, Epn1, Erg28, Etfa, Etfb, Etfdh, Etnk2, Eva1a, F5, Faah, Fabp1, Fads1, Fads2, Fam91a1, Fbxo21, Fcgrt, Fech, Fmc1, Fmo3, Ftcd, Furin, Gabarapl1, Galk1,
Galm, Gamt, Gcdh, Gcgr, Gch1, Gchfr, Gcsh, Rgs16, Ggact, Ghr, Gm2a, Gna12, Got2, Gpd1, Gprc5c, Grsf1, Gsto1, Gstt1, Gstt2, Gstz1, Gys2, Hadh, Hadha, Hdac11, Hectd1,
Herpud1, Hgfac, Higd2a, Hjurp, Hmgb1, Hmgcl, Hmgcs2, Hoga1, Hpd, Hpgd, Hsd11b1, Hsd17b11, Hsd17b6, Hyi, Iah1, Idh2, Idh3b, Idh3g, Igfals, Igfbp2, Igfbp4, Inmt, Itih2, Ivns1abp, Kat2b,
Kif1c, Klb, Klkb1, Kyat1, Kyat3, Lamtor4, Lipc, Lpcat3, Lpin1, Lpin2, Mettl26, Mgll, Mif, Mlycd, Mmd, Mmut, Mpc1, Mpc2, Mrc1, Mrpl12, Mrpl14, Mrpl28, Mrpl34, Msra, Nadk2,
Ndrg2, Ndst1, Ndufa1, Ndufa10, Ndufa13, Ndufa6, Ndufb10, Ndufb11, Ndufb5, Ndufb6, Ndufb8, Ndufb9, Ndufc2, Ndufs1, Ndufs2, Ndufv1, Ndufv3, Nedd4, Nipsnap1, Nme3, Nop10, Npc1, Nr1d1, Nr1d2, Nr1h4,
Nr1i3, Nrn1, Nrp1, Oaf, Oaz1, Otc, Pah, Pank1, Papss2, Pccb, Pcsk6, Pctp, Pcyt2, Pdha1, Pdk1, Pdk2, Pebp1, Pemt, Perp, Pex19, Pex6, Phb2, Pigr, Pink1, Pipox,
Pklr, Plpp3, Pltp, Poldip2, Rbp4, Ppara, Ppdpf, Ppp2r5a, Prdx4, Prdx6, Prkd3, Prlr, Proc, Prodh2, Proz, Prxl2c, Ptms, Ptp4a2, Ptprb, Ptprd, Rab1b, Rab43, Rabac1, Rdh16, Rdx,
Reep6, Reln, Retreg2, Retsat, Rgn, Rmnd5a, Rnf13, Rpl10a, Rpl14, Rpl28, Rpl32, Rpl35a, Rpl36, Rpl37a, Rpl39, Rpl41, Rpl8, Rps15, Rps16, Rps17, Rps21, Rps25, Rps27a, Rps28, Rps4x,
Rps8, Rpsa, Rxra, S100a13, Sardh, Sc5d, Scap, Scrn2, Sdha, Sdhd, Selenoo, Selenop, Serpina6, Serpinf1, Sirt3, Slc10a1, Slc16a2, Slc17a2, Slc19a2, Slc25a10, Slc25a11, Slc25a13, Slc25a20, Slc25a47, Slc27a2,
Slc27a5, Slc29a1, Slc2a2, Slc37a4, Slc38a3, Slc38a4, Slc46a1, Slc47a1, Slc7a2, Slco2b1, Soat2, Sord, Spp2, Sptbn2, Stab2, Stard10, Stard4, Stard5, Stard7, Stbd1, Sucla2, Suclg1, Suox, Szrd1, Tcp1,
Tef, Tle5, Tm7sf2, Tmbim6, Tmem106b, Tmem183a, Tmem50a, Tmprss6, Tprkb, Tspan12, Tst, Ttc38, Ttc39c, Ttr, Ugp2, Ugt1a1, Ugt1a5, Ugt1a9, Ugt2a3, Ugt3a1, Ugt3a2, Ulk1, Uqcr10, Uqcr11, Uqcrc1,
Uqcrh, Uqcrq, Usf2, Vkorc1, Vsig4, Vwa8, Wbp1l, Wdtc1, Xylb, Zdhhc9

Set: 500 genes down-regulated by MHV-A59 in murine liver cells from GSE146074 3d
Study: GSE146074
